Gene set: GOBP_LAYER_FORMATION_IN_CEREBRAL_CORTEX
Species: Homo sapiens
Database: MSigDB 2026.2.Hs, GO biological process
Description: layer formation in cerebral cortex
Exact source: GO:0021819

Members (9):
ADGRG1, COL3A1, DAB1, DAB2IP, LRP8, MBOAT7, PAFAH1B1, RELN, SOCS7
